# Bowing of long bones congenital

Organism: Homo sapiens
Source: Enrichr library Rare Diseases AutoRIF Gene Lists
Set type: genes associated with a disease
Resource: https://amp.pharm.mssm.edu/geneshot/

Genes (29):
- C5 (complement C5)
- CAD (carbamoyl-phosphate synthetase 2, aspartate transcarbamylase, and dihydroorotase)
- CAST (calpastatin)
- CBLB (Cbl proto-oncogene B)
- CHAT (choline O-acetyltransferase)
- CIT (citron rho-interacting serine/threonine kinase)
- COL10A1 (collagen type X alpha 1 chain)
- COL1A1 (collagen type I alpha 1 chain)
- COL1A2 (collagen type I alpha 2 chain)
- CYP17A1 (cytochrome P450 family 17 subfamily A member 1)
- CYP21A2 (cytochrome P450 family 21 subfamily A member 2)
- FGFR4 (fibroblast growth factor receptor 4)
- GATA4 (GATA binding protein 4)
- LIF (LIF interleukin 6 family cytokine)
- LIFR (LIF receptor subunit alpha)
- MMP13 (matrix metallopeptidase 13)
- MMP9 (matrix metallopeptidase 9)
- MSX2 (msh homeobox 2)
- NF1 (neurofibromin 1)
- NKX2-5 (NK2 homeobox 5)
- OSM (oncostatin M)
- POR (cytochrome p450 oxidoreductase)
- PPIB (peptidylprolyl isomerase B)
- SALL4 (spalt like transcription factor 4)
- SOX10 (SRY-box transcription factor 10)
- SOX9 (SRY-box transcription factor 9)
- SRY (sex determining region Y)
- TBX5 (T-box transcription factor 5)
- TENT5A (terminal nucleotidyltransferase 5A)
